# midbrain hyperplasia

Organism: Mus musculus
Source: Mouse Genome Informatics, Mammalian Phenotype annotations of single-gene genotypes

increase in the number of normal cells in normal arrangement in the brain region derived from the middle of the three cerebral vesicles of the embryo, typically resulting in increased size

Genes whose perturbation gives this phenotype (3):
- Cycs (cytochrome c, somatic): Cycs<tm1Mak>/Cycs<tm1Mak> PMID:15907471
- Ift88 (intraflagellar transport 88): Ift88<cbbs>/Ift88<tm1.1Bky> PMID:19036983
- Apaf1 (apoptotic peptidase activating factor 1): Apaf1<Gt(IRESBetageo)XIX18Pgr>/Apaf1<Gt(IRESBetageo)XIX18Pgr> PMID:9753320

Identifier: MP:0000898
Synonyms: hyperplastic midbrain; mesencephalon hyperplasia
Parent terms: is a increased midbrain size
